78 min post first-cleavage Ce
Caenorhabditis elegans, WormBase development annotations

The time period encompassing the 78th minute post first cleavage at 20 Centigrade with respect to Sulston's lineage tree.

Identifier: WBls:0000189
Parent terms: is a occurrent; is a C. elegans life stage occurring during blastula embryo; part of blastula embryo Ce

Genes expressed at this stage (1):
- ref-1 (Regulator of fusion ref-1): WBPaper00040986
